Organism: Mus musculus
Source: Mouse Genome Informatics, Mammalian Phenotype annotations of single-gene genotypes

Genes whose perturbation gives this phenotype (2):
- Scd1 (stearoyl-Coenzyme A desaturase 1): Scd1<ab-2J>/Scd1<ab-2J> PMID:10854228
- Traf6 (TNF receptor-associated factor 6): Traf6<tm1Jino>/Traf6<tm1Jino> PMID:12060722

Phenotype: small perianal sebaceous gland
decreased size of the modified holocrine gland that is part of the pilosebaceous unit of a hair located in the area around the anus; each of the specialized large hair follicles that surround and form a network around the anus has a pair of large sebaceous glands that empty into the follicle; perianal glands may function as scent glands
Identifier: MP:0013382
Synonyms: decreased anal gland size; decreased perianal sebaceous gland size; reduced anal gland size; reduced perianal sebaceous gland size; small anal gland
Parent terms: is a small sebaceous gland; is a abnormal perianal sebaceous gland morphology
